Set: Squamous Cell Carcinoma Of Tonsil
Species: Homo sapiens
Database: Harmonizome dataset DisGeNET Gene-Disease Associations
Link: https://www.disgenet.org/browser/0/1/0/C0280317
Set type: disease
Association: gene-disease associations curated from genetic association studies
Measurement: genetic association by data aggregation from genome-wide association and other genetic association studies

Genes (27):
HIPK2, ANXA2, CD274, FGFR1, TIMP1, FANCD2, EGFR, VEGFA, SLPI, HLA-DRB1, CD200R1, KRAS, DICER1, HLA-A, CDKN2A, MMP8, DDX5, DGCR8, PDCD4, HGF, MARVELD2, SDC1, CD200, HLA-E, MET,
TWIST1, CDKN3
